Organism: Homo sapiens
Source: DISEASES (Jensen lab), experiments channel; confidence from 1 to 5

Genes annotated directly: confidence 1, TIGA (116):
- RAB27B (RAB27B, member RAS oncogene family)
- OR4C46 (olfactory receptor family 4 subfamily C member 46)
- NOTCH4 (notch receptor 4)
- ISG20 (interferon stimulated exonuclease gene 20)
- BAIAP2L2 (BAR/IMD domain containing adaptor protein 2 like 2)
- CREB5 (cAMP responsive element binding protein 5)
- ATP6V0C (ATPase H+ transporting V0 subunit c)
- SPTBN1 (spectrin beta, non-erythrocytic 1)
- NID2 (nidogen 2)
- SNX16 (sorting nexin 16)
- VSIR (V-set immunoregulatory receptor)
- STRN3 (striatin 3)
- ZMYM2 (zinc finger MYM-type containing 2)
- NLRP10 (NLR family pyrin domain containing 10)
- OR10A3 (olfactory receptor family 10 subfamily A member 3)
- ST8SIA5 (ST8 alpha-N-acetyl-neuraminide alpha-2,8-sialyltransferase 5)
- PLA2G6 (phospholipase A2 group VI)
- TUBB3 (tubulin beta 3 class III)
- PICK1 (protein interacting with PRKCA 1)
- LAP3 (leucine aminopeptidase 3)
- CYP26C1 (cytochrome P450 family 26 subfamily C member 1)
- GJA3 (gap junction protein alpha 3)
- KLF7 (KLF transcription factor 7)
- OXLD1 (oxidoreductase like domain containing 1)
- ZNF276 (zinc finger protein 276)
- OR4A5 (olfactory receptor family 4 subfamily A member 5)
- ACAN (aggrecan)
- TMPRSS9 (transmembrane serine protease 9)
- LSM7 (LSM7 homolog, U6 small nuclear RNA and mRNA degradation associated)
- FXYD1 (FXYD domain containing ion transport regulator 1)
- GNG2 (G protein subunit gamma 2)
- LINGO3 (leucine rich repeat and Ig domain containing 3)
- EXOC6 (exocyst complex component 6)
- CPVL (carboxypeptidase vitellogenic like)
- QDPR (quinoid dihydropteridine reductase)
- HGS (hepatocyte growth factor-regulated tyrosine kinase substrate)
- CHRAC1 (chromatin accessibility complex subunit 1)
- TMEM213 (transmembrane protein 213)
- MMP2 (matrix metallopeptidase 2)
- HLA-DQA1 (major histocompatibility complex, class II, DQ alpha 1)
- COCH (cochlin)
- LGI4 (leucine rich repeat LGI family member 4)
- CHMP4C (charged multivesicular body protein 4C)
- PDPK1 (3-phosphoinositide dependent protein kinase 1)
- TMEM69 (transmembrane protein 69)
- NTN3 (netrin 3)
- EYA4 (EYA transcriptional coactivator and phosphatase 4)
- SLC16A8 (solute carrier family 16 member 8)
- HLA-DQA2 (major histocompatibility complex, class II, DQ alpha 2)
- MED28 (mediator complex subunit 28)
- SLC10A5 (solute carrier family 10 member 5)
- KIAA1549 (KIAA1549)
- TCF25 (TCF25 ribosome quality control complex subunit)
- TUB (TUB bipartite transcription factor)
- CLRN2 (clarin 2)
- TIMM13 (translocase of inner mitochondrial membrane 13)
- AGO2 (argonaute RISC catalytic component 2)
- MAST2 (microtubule associated serine/threonine kinase 2)
- ATP6V0A4 (ATPase H+ transporting V0 subunit a4)
- TRIL (TLR4 interactor with leucine rich repeats)
- ARL16 (ARF like GTPase 16)
- COBL (cordon-bleu WH2 repeat protein)
- GPBP1L1 (GC-rich promoter binding protein 1 like 1)
- CCDC137 (coiled-coil domain containing 137)
- AEN (apoptosis enhancing nuclease)
- FANCA (FA complementation group A)
- ZFAND1 (zinc finger AN1-type containing 1)
- POLR2F (RNA polymerase II, I and III subunit F)
- RTRAF (RNA transcription, translation and transport factor)
- RAP1GAP2 (RAP1 GTPase activating protein 2)
- LMNB2 (lamin B2)
- FTO (FTO alpha-ketoglutarate dependent dioxygenase)
- TSBP1 (testis expressed basic protein 1)
- SPIRE2 (spire type actin nucleation factor 2)
- FXYD5 (FXYD domain containing ion transport regulator 5)
- MC1R (melanocortin 1 receptor)
- SPPL2B (signal peptide peptidase like 2B)
- FXYD3 (FXYD domain containing ion transport regulator 3)
- HLA-DQB2 (major histocompatibility complex, class II, DQ beta 2)
- MRPL12 (mitochondrial ribosomal protein L12)
- ARK2C (arkadia (RNF111) C-terminal like ring finger ubiquitin ligase 2C)
- CRYL1 (crystallin lambda 1)
- CCDC68 (coiled-coil domain containing 68)
- USF2 (upstream transcription factor 2, c-fos interacting)
- TEDC2 (tubulin epsilon and delta complex 2)
- DDC (dopa decarboxylase)
- CEMP1 (cementum protein 1)
- CDH23 (cadherin related 23)
- AMDHD2 (amidohydrolase domain containing 2)
- LMX1A (LIM homeobox transcription factor 1 alpha)
- SLC25A10 (solute carrier family 25 member 10)
- PAFAH1B1 (platelet activating factor acetylhydrolase 1b regulatory subunit 1)
- GADD45B (growth arrest and DNA damage inducible beta)
- LOXHD1 (lipoxygenase homology PLAT domains 1)
- RIC3 (RIC3 acetylcholine receptor chaperone)
- LPCAT2 (lysophosphatidylcholine acyltransferase 2)
- FXYD7 (FXYD domain containing ion transport regulator 7)
- HHEX (hematopoietically expressed homeobox)
- TBC1D24 (TBC1 domain family member 24)
- C10orf105 (chromosome 10 open reading frame 105)
- EIF3F (eukaryotic translation initiation factor 3 subunit F)
- LSR (lipolysis stimulated lipoprotein receptor)
- CLUH (CLUH binding protein of NUMT mRNA)
- EML6 (EMAP like 6)
- HAMP (hepcidin antimicrobial peptide)
- FAM187B (family with sequence similarity 187 member B)
- CCNF (cyclin F)
- RPGRIP1L (RPGRIP1 like)
- KLHL27 (kelch like family member 27)
- PTK2 (protein tyrosine kinase 2)
- BTNL2 (butyrophilin like 2)
- GRB10 (growth factor receptor bound protein 10)
- GJB6 (gap junction protein beta 6)
- CYP26A1 (cytochrome P450 family 26 subfamily A member 1)
- IMPA1 (inositol monophosphatase 1)
- GJB2 (gap junction protein beta 2)

Genes annotated directly: confidence 2, TIGA (78):
ACTG1 ADM2 ANKRD54 ARCN1 ARHGEF28 ARMC10 ARSA B3GALT4 BAHCC1 CD86 CHKB CIMAP1B COL11A2 CPT1B CRIP3 CTBP2 CUL9 DNAJC2 DNPH1 FAAP100 FAM185A FBXL13 FSCN2 GALR3 GCAT
GGA1 GRM5 GTF2H5 H1-0 HLA-DPB1 HSD17B8 IFT46 ILDR1 IMPG1 KLHDC7B KMT2A LGALS1 LMF2 LRRC17 MAPK8IP2 MIOX MYO6 NAPEPLD NCAPH2 NOL12 NOX4 NPLOC4 PDE6G PDXP PHLDB1
PMPCB PPP6R2 PSMC2 RELN RING1 RPS18 RXRB SBF1 SERAC1 SH3BP1 SLC15A2 SLC22A7 SLC26A5 SLC39A7 SYCE3 SYNJ2 TMEM25 TREH TRIOBP TSPAN10 TTBK1 TTC36 TYMP TYR UTP15
VPS52 WDR46 ZNF318

Term: sensorineural hearing loss
An inner ear disease that is characterized by hearing loss resulting from damage to the cochlea, auditory nerve and/or brainstem.
Identifier: DOID:10003
Synonyms: central hearing loss; cochlear hearing loss; perceptive deafness; perceptive hearing loss; perceptive hearing loss or deafness; sensorineural deafness
Parent terms: is a inner ear disease; is a Hearing Loss
